Gene set: failure of eyelid fusion
Species: Mus musculus (genes given as human orthologs)
Database: Harmonizome dataset MPO Gene-Phenotype Associations
Description: the upper and lower thin folds of skin and muscle that cover the exposed portion of the eye do not fuse together during development; normally fused by E17 in the mouse (Mammalian Phenotype Ontology, MP_0009264)
Link: http://www.informatics.jax.org/searches/Phat.cgi?id=MP:0009264
Set type: phenotype
Association: gene-phenotype associations from phenotyping studies of knockout mice
Measurement: association by various assays depending on phenotype

Genes (17):
JUN, SEC24B, NECTIN1, VANGL2, OSR2, LIMK2, PPP1R13L, EGFR, APAF1, ALX3, LRP6, TGFA, ADAM17, DSC1, LUZP1, TCF7L1, NFIB
